PMC7000332-main.nxml--ALK ALK
Homo sapiens, Enrichr library Rummagene kinases

Study: PMC7000332
Set type: gene sets mined from supplementary tables of open-access papers
Resource: https://rummagene.com/

Genes (32):
ATM, BCL2, BUB1B, CD79B, CDKN1B, CRKL, DDR2, EPHA3, ERCC5, FANCD2, FGF3, FLT4, GNA13, HSP90AA1, HSP90AA4P, IRF4, KDR, MAP2K4, MET, MYCL, MYCLP1, NOTCH1, PALB2, PIK3CG, PRKACB,
RAD51B, ROS1, SKP2, SMO, STK11, TOP1, ZNF217
